Organism: Drosophila melanogaster
Source: Gene Ontology annotations
Aspect: biological process
Evidence codes: IBA biological aspect of ancestor; IDA direct assay; IEA electronic annotation; IMP mutant phenotype; ISS sequence or structural similarity; NAS non-traceable author statement

Genes annotated directly (12):
- Fer1HCH (Ferritin 1 heavy chain homologue): involved in, IDA PMID:10077577; NAS PMID:10471706; IEA
- Fer2LCH (Ferritin 2 light chain homologue): involved in, IDA PMID:10077577; IEA
- CG8399 (uncharacterized protein): involved in, IDA PMID:14499595
- CG11975 (uncharacterized protein): involved in, IMP PMID:41459814
- Cisd2 (CDGSH iron sulfur domain 2): involved in, IMP PMID:31784520; IBA
- AGBE (1,4-Alpha-Glucan Branching Enzyme): involved in, IMP PMID:31784520
- Fer3HCH (Ferritin 3 heavy chain homologue): involved in, IMP PMID:16571656; IEA
- CG33672 (uncharacterized protein): involved in, IEA; IBA
- fh (frataxin): involved in, IEA
- CG16935 (uncharacterized protein): acts upstream of, IMP PMID:37653044
- Irp-1A (Iron regulatory protein 1A): involved in, IMP PMID:31784520; IBA
- VhaAC39-1 (Vacuolar H[+] ATPase AC39 subunit 1): involved in, ISS

Genes annotated directly: involved in, IBA (5):
ABCB7, Grx3, Irp-1B, IscU, Mvl

Further genes annotated to more specific terms (4):
Mco4, CG13077, CG13078, CG5157

GO term: intracellular iron ion homeostasis
A homeostatic process involved in the maintenance of a steady state level of iron ions within a cell.
Identifier: GO:0006879
Synonyms: cellular iron ion homeostasis
Parent terms: is a intracellular monoatomic cation homeostasis; is a inorganic ion homeostasis
Child terms with annotated genes: iron import into cell (6)
